Organism: Homo sapiens
Source: Harmonizome dataset HMDB Metabolites of Enzymes
Set type: metabolite
Association: protein-metabolite associations by manual literature curation
Measurement: association by literature curation

Genes (34):
- P4HB (prolyl 4-hydroxylase subunit beta)
- MOGAT2 (monoacylglycerol O-acyltransferase 2)
- SLC27A1 (solute carrier family 27 member 1)
- LIPG (lipase G, endothelial type)
- CES1 (carboxylesterase 1)
- PNLIP (pancreatic lipase)
- APOC3 (apolipoprotein C3)
- CD36 (CD36 molecule (CD36 blood group))
- PNLIPRP1 (pancreatic lipase related protein 1)
- CEL (carboxyl ester lipase)
- MOGAT1 (monoacylglycerol O-acyltransferase 1)
- MGLL (monoglyceride lipase)
- PNLIPRP2 (pancreatic lipase related protein 2 (gene/pseudogene))
- PNPLA4 (patatin like domain 4, phospholipase and triacylglycerol lipase)
- MOGAT3 (monoacylglycerol O-acyltransferase 3)
- CPT2 (carnitine palmitoyltransferase 2)
- DGAT2 (diacylglycerol O-acyltransferase 2)
- LIPA (lipase A, lysosomal acid type)
- PLB1 (phospholipase B1)
- PNPLA3 (patatin like domain 3, 1-acylglycerol-3-phosphate O-acyltransferase)
- CPT1A (carnitine palmitoyltransferase 1A)
- APOE (apolipoprotein E)
- MTTP (microsomal triglyceride transfer protein)
- LIPC (lipase C, hepatic type)
- CPT1B (carnitine palmitoyltransferase 1B)
- LIPF (lipase F, gastric type)
- APOA4 (apolipoprotein A4)
- CETP (cholesteryl ester transfer protein)
- LPL (lipoprotein lipase)
- DGAT1 (diacylglycerol O-acyltransferase 1)
- LIPE (lipase E, hormone sensitive type)
- APOA1 (apolipoprotein A1)
- APOA5 (apolipoprotein A5)
- APOB (apolipoprotein B)

Set: TG(16:0/24:1(15Z)/18:4(6Z,9Z,12Z,15Z))
Link: http://www.hmdb.ca/metabolites/HMDB44243
